Organism: Danio rerio
Source: Gene Ontology annotations
Aspect: molecular function
Evidence codes: IBA biological aspect of ancestor; ISS sequence or structural similarity

Genes annotated directly (2):
- shfl (shiftless antiviral inhibitor of ribosomal frameshifting): enables, ISS; IBA
- rbm24a (RNA binding motif protein 24a): enables, ISS

GO term: sequence-specific mRNA binding
Binding to messenger RNA (mRNA) of a specific nucleotide composition or a specific sequence motif.
Identifier: GO:1990825
Parent terms: is a mRNA binding
